ZFP62
Homo sapiens, Enrichr library BioPlex 2017

Set type: proteins that physically interact with the named protein or belong to its complex
Resource: http://bioplex.hms.harvard.edu/

Genes (17):
RPL30, PUM3, KNOP1, PRDM5, PPAN, RBM34, DGCR8, RPL37A, RBM4, ZNF2, NPM1, GPATCH4, ZNF71, RPL14, RRP8, CNBP, MACROH2A2
